# lateral tuberal nucleus

Organism: Mus musculus (genes given as human orthologs)
Source: Harmonizome dataset Allen Brain Atlas Adult Mouse Brain Tissue Gene Expression Profiles
Set type: tissue
Association: gene-tissue associations by differential expression of gene across tissues
Measurement: gene expression by in situ hybridization

Nerve cell nuclei situated ventrally in the intermediate hypothalamic region, mainly in the lateral hypothalamic area. (BRENDA Tissue and Enzyme Source Ontology, BTO_0002481)

High expression (1218):
CHSY1, EPPIN-WFDC6, GCGR, SHISA4, GARRE1, MRM2, RNASE10, LMO1, CYB5D2, CWC27, CMTM7, REC114, ICAM4, RHEBL1, SCP2D1, RAP1GAP2, SPATA6, VWA1, TNFRSF17, IFNAR1, LAIR1, OR10V1, MAGEA10, TTLL3, ARHGAP45,
BHLHA15, ANKRD49, HSD3B2, CDT1, PAFAH2, L3MBTL1, JARID2, IFRD2, DERA, LUC7L, ALG8, PIK3C2A, TOR1B, CCDC93, SP1, IAPP, TNFRSF18, DSN1, JAG1, CARD11, BFAR, NATD1, NVL, NTMT1, RPA3,
TASL, PLEKHA3, PAN3, CNOT10, NADSYN1, XIRP2, TMUB1, SLC25A32, YIPF4, CD8B, SLC16A10, CLDN6, RBP4, FAABTP, DEPP1, TMEM100, SLC35F5, BAIAP2L1, DUSP19, HLA-DQA1, INTS9, MACROD1, PDCD11, CORO1A, WBP4,
NUDT1, GBA1, SYK, NEK5, LRRC42, LAP3, ART4, PLA2G2C, SCARA5, CWC15, DMRT2, IZUMO3, FBLN1, MAGT1, RALGDS, KATNIP, EAF2, DCAF17, C11orf52, SH3TC2, DHRS7C, SLC24A1, AMHR2, CMTM8, DCLRE1C,
TPGS1, TASP1, CSPG4, METTL6, RPAP2, MYL6B, ALDH1L2, CCL19, BPIFA2, ENOX2, JADE1, ZNF672, AZGP1, REEP6, BTF3L4, AREG, UNC119, NFATC2, MUC13, SFSWAP, CD200R1, SKIC3, NAT1, LCMT1, GTF2A2,
GUF1, CABYR, GET3, CBX5, PCDHB5, TTK, ARF6, LMBR1L, B3GALT4, CCNB3, WDR46, DCAF10, SLC38A7, D2HGDH, UBE2F, BCS1L, MSR1, COMMD2, PRCC, FZD6, CPLX4, SPON2, FCGR2A, FBXL4, CD320,
TAP2, DNAJC24, PDIA2, DNAAF11, TUFT1, ITGB6, RDH16, TRAPPC2, ADH7, INSL5, UNG, FCRL5, EXO5, TLR6, SLC3A1, BTN1A1, LGALS2, SCP2, POLR3D, BPGM, EXOC6, P2RX3, ADRB2, RNF151, GAST,
ATP6V1B1, PNMT, QPCT, HAUS8, DIABLO, UCKL1, SLAMF9, SLC39A2, BSPRY, SLC61A1, AMACR, HEPACAM2, CRIP1, RBM17, POLR2C, TRIM68, MPG, COMMD5, EFTUD2, SFT2D2, DDX39B, LYRM2, SLC51A, PNPLA2, MARCHF1,
KIF2C, NME3, ELK4, CD74, TMEM140, MEF2B, PNKP, RPUSD1, CPVL, CRP, TBX2, DPF2, EIF5A, CCKAR, ACE2, RWDD2B, MTSS2, PTDSS2, TCAP, HLCS, ALOX5AP, RBMX2, RNF24, SHD, RASSF9,
TBC1D32, PRMT6, POLE3, ADAT2, PCDHB16, FCF1, FAT1, ARHGAP22, LENG1, PLPP2, RCBTB2, MARCKSL1, FABP5, DCBLD1, CLIC6, LAMB2, CYP8B1, TMEM219, DCPH1, CDCP1, TMEM168, HSD17B2, KIF18A, MAGED1, ZMAT5,
CEP41, DCXR, TES, AHSG, ANKRD11, DPEP1, GFI1, TMEM53, CRTAP, ASPN, CNTF, DET1, KDM8, RFC1, CLN3, OR6B1, ZC3H8, EIF4G2, TMEM59L, NFX1, MEGF6, ASCL1, GSTA3, KRT14, RNF213,
LOXL3, CFAP68, SFTPD, MTARC1, NFIL3, RMI1, JPT2, BTN2A2, ELF2, KCNJ16, GABRP, TRIM47, C19orf47, CBX4, GBP4, SARDH, FLRT1, TFB1M, GPR160, RNASE4, SSTR1, STK11IP, SDSL, CTNNAL1, ICOS,
ITPRIPL1, PELI2, EPB41L5, SMIM8, DDRGK1, FAM89B, MPV17L2, RAB7B, IL17RD, MOB1A, BPIFB6, KLHDC9, SMC2, TRPT1, DNAJB8, COL6A2, DNASE1L3, SLC15A2, DYNLT1, MARVELD2, FGG, MTERF1, GGT1, ANAPC13, LRIG3,
RANBP17, SLC28A2, MCM4, STAB1, RAX, ABCA1, SPTY2D1, CRABP2, ETFDH, CBR1, SERPINA1, BFSP2, ENG, SLC13A3, MYLK, IL17RB, MTHFD2, ZCCHC9, SLC15A1, SPATA16, PRR12, PLA2G2D, PRSS23, NANP, ITGB3BP,
ANKRD42, GPC6, POLE2, ATG4A, TGFB1I1, VAMP8, ARSK, EML6, HORMAD1, APLF, CD5, LYPD3, UBE3D, SMS, SORCS3, ZPR1, PSMD10, RHOD, SNX20, CYREN, GFY, C1QTNF3, SREK1, ABCC12, ZNF446,
CRY1, PABPC4, GTF2E2, ITM2A, GRHPR, IL10RA, PLD2, HDC, PLA2G10, ING4, KDF1, CHDH, AAR2, PAH, CNPY3, RALGPS2, CCS, PHLDA2, MMP9, GCLC, FANK1, DCDC2, TSPAN10, LGALS4, SET,
PHF23, LIPK, APBA2, TAP1, DPPA4, AP2S1, HYCC2, MACO1, IGF2, OTX1, GALK1, ZNF263, TMEM116, SEC31A, HNF1A, OR1Q1, RETREG1, FAM162B, PLAT, CEACAM1, SLC7A6, SCAMP2, SPIDR, CD209, CD247,
DAPK2, VANGL2, ADCY9, PCSK1N, F13B, NPHS2, SNRNP70, PWWP2B, MGAT1, CALML5, ZBTB11, JUND, ANO9, ZNF250, CLDN18, GINS4, OAS1, SLPI, ANO1, TNRC6A, SEMA4D, SLC19A3, MED7, GRN, STC1,
CCRL2, NEURL3, NEK2, MCMDC2, CDHR5, BRIX1, CCDC106, SMG7, CDK20, RBM34, YWHAB, CCDC122, NHERF4, CFTR, ITGAL, MANSC4, MFAP4, ZSWIM1, NGRN, AAAS, TSPAN7, SOX17, ABCG2, TMEM101, ARRDC1,
SASS6, BIK, IL13RA2, LCN8, GNMT, GIN1, C1orf35, C2, LYSET, IGF2BP3, C1orf174, UPP2, ZNF839, TWSG1, UHRF1, CERS6, SDS, SERPINA6, EGFL7, P2RY12, PARP3, TRIB3, CHAF1A, EIF3M, CCNB1,
HTR3B, NPHP1, NAA15, BID, MED31, APOC2, TENT5A, TMEM120A, NCK1, TCERG1L, EPX, LMCD1, CISD2, CD38, LTB4R, LRG1, GLE1, ADCY6, PKP1, SCX, BORA, GPN3, PRND, FBXO8, SERPINF2,
CEP63, KHDRBS1, SLC22A12, EEF2KMT, ANKMY2, MTMR9, OR11A1, FBP1, APPBP2, RBBP6, ANGEL2, CDKAL1, USE1, KRABD3, MYBL2, ZC3H11D, POF1B, BMAL2, C19orf81, VKORC1, ATXN10, TNK1, SLC17A4, CASQ1, BTC,
POLR3E, PLA2G4A, ATF3, ABCB11, APOC4, ANXA13, ITIH5, PRSS16, PLEKHF1, AKT1S1, N4BP2L2, SPTLC1, MRPS23, CHIA, HECA, GAPDHS, CFAP206, ZBTB48, SLC7A11, NAPRT, NAT8, RNPC3, CCN2, HOXC8, GNGT2,
RAD51AP1, EDN2, CCL22, CD226, UFSP1, DNAJC16, SNRPA1, TAPBPL, PABPC4L, ELOF1, THBD, STYXL1, PRKAB1, SERPINA10, AP4B1, DPAGT1, SYNJ1, SYT15, RASIP1, PLSCR1, EMCN, IDO2, METTL21A, ZNF627, TMEM125,
SERP1, RHPN1, TSHR, NUP42, CST5, THEM5, HGFAC, USP1, SYCN, GTF2F2, CNTD1, SNCAIP, POMT1, NPM2, MMP14, P2RX1, SHQ1, KCTD19, NAALAD2, MS4A6A, HMGCL, DDIT4L, ZBTB44, BET1, ARPC1B,
ACCS, CDCA3, TMEM38B, RUBCNL, FLAD1, CDC73, CDC42EP2, CLPB, ATP12A, HPDL, DMTF1, LOX, BICRA, PPEF1, COMMD8, LIME1, TMCC3, TMEM179, BCKDK, GSX2, COG2, AFF4, RIOK2, COLEC10, KRT24,
DDO, RNF40, POU2AF1, CDC20, WDR6, LCK, REG1A, CIITA, EFEMP1, RAB5A, TXNIP, NHERF1, MAPK6, CCT7, MRPL24, PSMD4, CYP39A1, POLD2, SLC2A5, HMGCS2, RSU1, ARG1, PLA2G15, FAM167B, PFDN2,
COA8, MRPL12, MMS19, RNFT1, CDX1, CBLIF, RGMB, C19orf25, WWC2, PPAT, CYP1B1, CAVIN3, PDGFRB, MORN5, SLC2A8, ABHD4, TMCO6, MEPCE, PPP4C, CHD4, GTF2A1L, IL12B, PITX2, KMT5C, ARMH1,
PSKH1, ZSWIM3, TESPA1, GTF2H1, APOA2, CD300E, GPT, G3BP2, POLD1, SLC9A6, RRAS, OMA1, CLEC4D, SH3YL1, MCCC2, MRPS21, SLC29A3, RNF170, PMCH, NSL1, SAP30BP, COQ10B, ZBTB24, CCDC73, YTHDF3,
MRPS18C, RAB19, ELOVL3, HCRT, ELMOD2, BTG3, PHOSPHO2, SQOR, SLC25A43, SLC26A6, RAB27A, CYP1A2, PLSCR3, SIRT3, TMEM242, GTSF1, ENTR1, CYP2E1, LIAS, NXNL1, MATN4, C3AR1, LRWD1, PDZK1, MATN1,
LDLRAP1, ACP2, P3H4, MVP, AQP7, TMEM143, RAB39A, AK1, IL21, LAMC1, MMP11, OTUD7B, MATR3, NKAIN1, NUCB2, GPR107, AIF1L, CD96, SLC19A1, GPM6A, ADAMTSL5, SLC27A3, PAFAH1B2, RBL1, LENEP,
CARNS1, LMAN2L, TSLIG3C, VPS53, FEZF1, CP, NXPH3, OSR1, PLEKHA1, PALLD, KRT34, ABCA9, DRC4, RFC3, HEYL, LOC390937, GAREM2, MOGAT2, HHIPL1, FBP2, MTTP, MRC1, NFU1, DDR2, STIM1,
IL4, ENAM, P2RY10, MGARP, SDC4, FANCI, BDKRB1, YIPF6, CPNE2, CAVIN2, LEFTY1, RPL18A, RIOK1, CPN1, CEP192, H2AC15, UBE2T, EGLN2, DUSP26, PGLYRP1, TM9SF2, SLC4A1, LRRC69, CXCL13, FADS2,
ZNG1A, ESCO2, TRMT10C, ZHX1, BIRC5, NEU3, KIFC1, CFAP107, LGSN, SLC6A20, BTD, TNFRSF14, ISG20, SERPING1, COL1A2, HESX1, IL18BP, DPM3, CD5L, FMO1, FDXACB1, ZNF770, UGT2B17, TAGLN3, AKR1B10,
NANS, GPR85, LSM2, MND1, HACL1, TMED1, ANAPC11, SBNO2, GNAI2, SLC6A18, CCDC171, MCRS1, BSX, SUPT5H, HLA-A, ASPRV1, MBTD1, DEPTOR, STK33, TM9SF1, SNORC, MCOLN3, TRMT2A, NDUFB4, ENO4,
TMEM253, DDX27, FNDC3A, OR7C2, ABHD5, GPATCH2, TOR4A, NXF1, TGM5, CHAD, BEND5, FGF9, SLC47A1, AKAP10, C10orf90, RIPPLY3, RFK, DRAM1, ARL14EPL, ABCB7, FGFBP3, BBOX1, BCO1, STAMBPL1, PDE6A,
MAGED2, NT5DC2, GMDS, WIPI1, OR52L1, ISCA1, ADM, AKAP3, TMBIM6, TRAFD1, TBC1D23, ERCC6L, PLEKHS1, KRT39, NOC2L, PIGF, LAMB3, CDK15, SYT8, MMP1, ADHFE1, LAT, MOSPD1, PRELID3B, RBBP8,
IL2RG, PYGL, CDCA2, KRT25, SMG9, HAUS4, LMX1B, NUP37, GPX8, BRWD3, LRRC26, PLA1A, SLC10A2, GFAP, DVL2, TMEM213, RIPK1, S100A14, TRIM54, FAM53A, CALML4, FBXO21, DSG1, GCAT, HSPB8,
TMPRSS3, ERCC4, PCBD1, SAXO1, PAPOLA, CASP8, PEBP4, WDR31, KIN, GPX7, AUNIP, MEP1A, SMURF1, SLC22A2, CLDN10, ARMCX3, C1QTNF2, LRRN4CL, STAT5B, CIAO2A, AAMP, RPS26, FAM47A, PEX3, SNAPC5,
MYL6, NFXL1, WIPF1, RAB31, NCSTN, FERMT3, CPE, B3GALNT1, SMIM3, CARF, RNPEPL1, ILKAP, TMEM9, DUOXA1, F3, NSUN2, DHCR7, IGHMBP2, VIL1, PTGDR2, MED9, ALKBH5, ARL6, SESN2, CENPF,
C11orf24, GPX6, UCP2, RASGRF1, VTN, EYA4, RHOBTB3, ALDH18A1, HUS1B, PRMT2IP, PAX3, MAPK8IP2, CYTH4, C1orf198, E2F1, C3orf38, TBXAS1, SSC5D, EIF3A, ARHGAP36, BCL2L14, BOK, RASSF6, UGT1A4, VSTM4,
MIOS, MACC1, EMILIN1, CDPF1, ZMYND19, EVC2, RPS21, NCAM1, SLC22A6, TPPP3, CIAO3, BRD3, RABL3, CLCF1, TAGLN2, HERC6, MRPS18B, RAB8A, POFUT3, ZNF518B, SACK1B, ALDH1L1, IGF2BP1, KRCC1, RTL1,
NHP2, RRS1, ADH1C, SLC23A1, CUEDC2, BAMBI, TNFRSF12A, INPP5D, SLC16A14, RTN4RL1, DBP, KCNMB3, TCTA, SGCA, VTI1B, SYT13, RAB3GAP2, LOC81691, ALS2CL, MTMR10, ITGBL1, PRKCI, FRG1, ZBP1, CSNK1E,
TIMM50, POLD3, SPRYD3, PHF12, KCTD4, FOSL2, PAPSS1, KIAA0930, RNASE2, SERPINB13, TAFA3, EMP3, NMI, AGPAT5, OXCT1, ITK, SLC44A4, SVBP, HMCES, RHOG, DNAI1, C3, ACTG2, HNMT, SLC7A5,
TMIGD1, MRPL58, SLC25A38, UBE2A, EYA1, PIK3AP1, UQCRC2, TMIE, SKAP1, TMCO4, CIMAP1C, C2orf81, TLX1, BTBD16, IL40, INO80, TGS1, BCL2L10, N4BP2L1, PRIMPOL, SLC6A12, IL33R, SMPD2, DBI, MATCAP2,
KCNV2, THAP2, RNF144B, DCLRE1B, SLC35E1, PACRGL, TIFAB, HORMAD2, PGLYRP2, GTF3C5, PELI1, RPS7, ZDHHC13, ISL1, NSMCE1, CAMK2G, MRTO4, EBP, METRNL, TMC6, WEE2, ORMDL3, ALPG, CHRNA10, HSF2,
RGS1, TCF7L1, HOXA9, GSTM4, FCGRT, TMPRSS6, RBCK1, NEMP1, IRAK3, KATNAL1, B4GALT3, SPAG11B, MLC1, ATAD5, ATG7, MAK16, CTDSPL2, KATNBL1, ZNF2, TDRD3, PLIN4, CA5A, RPS13, SUSD1, RRP36,
IFT27, TXNDC5, SSH3, PRKCZ, PCDHGA6, MACROH2A1, ANKRD33, UQCRC1, PLCZ1, CDX4, TRIB1, OBP2B, ATG10, SLC45A2, MMP13, LIPM, CSPG5, CDC14A, UQCRQ, ABHD14B, GNAT2, BRD8, EPYC, CD2, SULT1C2,
TCF23, TMEM40, HNRNPL, OTOA, CCN4, TFPI, ZNF623, PNCK, MAGEB18, UBXN2A, HDDC3, NEU4, BTLA, FEM1A, ISYNA1, RUSC1, GHDC, SELENOV

Low expression (389):
PIK3CB, GRIK4, OR51I2, CCNJ, DUS4L, LRRC71, LAPTM4B, CHST10, PABPC5, ZC2HC1A, PRPSAP1, CKLF, OTOG, ZDHHC21, CSPP1, ZNF277, PCGF3, LEMD3, ZCCHC17, DESI2, RASA2, TEX22, ZFP2, HACD1, TM4SF20,
RBBP4, NTAQ1, ANKRD34C, ACP1, FMO4, RAD18, SIN3A, MAP2K2, PKD1L2, RNF4, FAM91A1, DNAAF6, BIN3, BRSK2, CCNG2, B3GALT1, CD207, PRKX, TARM1, CASP16P, CATSPER1, KLHL14, PASK, ATP5MF-PTCD1, EML1,
CDC16, TAF11, SNN, CYB5R2, EPG5, ADGRG4, PCLAF, SERAC1, PSMC2, BLTP3B, CEMIP2, DIDO1, GMNC, SLC35E3, ETFB, NLRP10, RALGAPB, SNRPD3, ATG12, CRISP1, CHM, PADI3, GCC1, COG3, DUSP4,
PITPNM3, GREB1L, SNAP23, SLC39A9, TAPT1, ZKSCAN1, SMTNL2, ZSWIM7, EXOC4, FBXL17, BBOF1, OGFOD2, ATP13A3, MOB3A, KRT82, HPGDS, DCAF11, JADE2, PDE8A, TYSND1, HSD17B7, TMEM127, GIGYF1, SMAD1, CCDC27,
RFXANK, NR1H4, AMBP, ATG2A, DARS1, CD34, PACSIN3, ZUP1, MS4A13, WIZ, DDX19A, SUPT16H, RHOBTB2, MFSD12, FOXRED2, BOD1L1, MYCT1, ANKEF1, FAM216A, CTTN, ZNF652, TEDC1, ANKRD34A, LRRC59, ADRM1,
CSTF1, RAD52, KATNA1, MTHFS, KIAA0232, RACK1, DDX6, CLYBL, TSPAN5, KCP, GSC, WDR54, PIGK, MYO9B, CNTN4, COL5A3, HOXA7, OR14J1, SNPH, GRB14, TRIP11, METAP1, AVL9, SMC6, TCP11X2,
SUCLA2, COL4A6, SELENOI, SLC35E2B, TLK2, TBC1D9, ABCB8, DIP2C, PSMA5, SOX5, CASQ2, MLF1, DHX35, FIBCD1, LONP1, COG7, VANGL1, IGF2R, DPEP3, ZNF846, PIK3C3, NDST2, ZNF667, SLC9A4, PIERCE1,
KRT6B, PSMB6, ARHGAP5, ASPM, PIGH, KSR1, MIX23, MARK1, AK9, CCT3, PTPRR, IFT46, PDAP1, MRPL10, DNAH11, DCPS, SLITRK6, MGAT5B, SRM, MCHR1, LRRFIP1, AOPEP, DCDC1, DCAF8, TUBGCP4,
P2RX4, RBFOX2, RABEP1, TMEM61, CEP55, CHD9, PPDPF, CD72, TMEM44, NAA50, MTHFD1, WNK2, RPS2, ATP6V0A1, ABTB1, HAPLN1, TEX36, DNTTIP2, MRPL40, MYRIP, SEMA3G, TESK1, RNF20, TSPYL5, MVB12B,
OPCML, FSIP2, ATP5MC1, BAP1, GRSF1, OSTN, COG5, PCDHAC2, RUFY1, CNST, ZCCHC3, WDR33, YIF1A, RILP, COL27A1, CEP126, ETNK2, HIPK3, MCTP1, URM1, ZNF280B, LSM14B, PDZD7, SEL1L3, NAV1,
ANKRD23, DYNC1LI2, LIPT2, SHE, PGRMC2, EGR4, SLC35D1, GSPT1, NDRG4, RNF19B, ACBD5, HGF, GON4L, GAS2L3, F11, LPP, ABTB2, LTC4S, FOXD4, INTS11, SMAD4, EIF1B, RPP25, MIEF1, ARHGAP32,
P2RX6, DRC7, GRID2IP, ABCC1, PFDN4, TP53INP2, B3GAT3, COIL, TBC1D7, DDX49, KIF21B, NPAT, WDR12, TOLLIP, IFNLR1, SLC1A7, CSNK1D, AARD, PRKDC, LIN52, PGS1, FANCM, COX6A1, MGAT3, ING2,
CACTIN, CDC26, PRKAG1, ARHGEF6, SYNDIG1, SLC4A7, GRIPAP1, PM20D1, ATPSCKMT, PYGO1, DYNC2I1, SRPK2, GATAD1, SLCO2A1, SLC71A2, H1-0, DLG5, INTS3, WTAP, TRMT112, MSH3, CTNNA2, NKPD1, MTMR3, FAAH,
ASB1, SPR, INTU, GNG12, EHMT1, BNC2, ADNP, CCDC138, IDE, RAB10, STRIP2, CREB1, RO60, NDUFC1, NAT9, PLAC8L1, TBL1X, SEPTIN3, PUS7L, SLITRK4, PCLO, BBX, PCNX2, ANKRD35, NEUROD6,
PSME4, TADA3, MED21, PKHD1L1, CFL1, PLPBP, SLC35B4, P3H2, TMEM25, SGPL1, SPPL2C, TMEM217, GABPA, GEMIN7, PPP1CA, OSGEPL1, MFAP3L, ZNF519, ZRANB1, GUCY1A2, NALF1, IAH1, SBK3, FCAMR, RCL1,
ZBTB16, LY6G5C, SCN10A, ADGRB1, FHIP2B, DSTYK, CHLSN, STEAP2, ANKRD9, SPEN, ZNF622, MTO1, RAD23A, GCA
